Organism: Homo sapiens
Source: Harmonizome dataset GO Biological Process Annotations 2023
Set type: biological process
Association: gene-biological process associations from curated gene annotations
Measurement: association by literature curation

Genes (8):
ASCL1, DLL1, ISL1, ISL2, MNX1, MYT1L, POU3F2, POU4F1

Gene list: neuron fate specification
The process in which a cell becomes capable of differentiating autonomously into a neuron in an environment that is neutral with respect to the developmental pathway. Upon specification, the cell fate can be reversed. (Gene Ontology, GO_0048665)
Link: http://amigo.geneontology.org/amigo/term/GO_0048665
